GO term: positive regulation of intracellular cholesterol transport
Species: Homo sapiens
Database: Gene Ontology annotations
Description: Any process that activates or increases the frequency, rate or extent of the directed movement of cholesterol within cells.
Identifier: GO:0032385
Synonyms: up regulation of intracellular cholesterol transport; up-regulation of intracellular cholesterol transport; upregulation of intracellular cholesterol transport
Parent terms: is a positive regulation of cholesterol transport; is a positive regulation of intracellular sterol transport; is a regulation of intracellular cholesterol transport
Regulates: positively regulates intracellular cholesterol transport
Child terms with annotated genes: positive regulation of receptor-mediated endocytosis involved in cholesterol transport (2)
Aspect: biological process
Evidence codes: IDA direct assay; NAS non-traceable author statement

Genes annotated directly (1):
- SCP2 (sterol carrier protein 2): involved in, IDA PMID:15449949; NAS PMID:1703300

Further genes annotated to more specific terms (2):
- ANXA2 (annexin A2)
- LDLRAP1 (low density lipoprotein receptor adaptor protein 1)
